# GTF2F1

Organism: Homo sapiens
Source: Harmonizome dataset Pathway Commons Protein-Protein Interactions
Set type: interacting protein
Association: protein-protein associations from low-throughput or high-throughput protein-protein interaction data
Measurement: association by data aggregation

general transcription factor IIF, polypeptide 1, 74kDa.  (NCBI Entrez Gene Database, 2962)

Genes (92):
PUS1, CDK2, JUN, COIL, URI1, MNAT1, EEF1B2, ARC, VPS29, SRSF9, DUS3L, BCAT1, NRF1, ERCC3, ACTL6A, CDC37, TAF1, GTF2F2, POLR2B, RARG, SNF8, POLR2D, SRF, CCNH, TAF11,
AHR, UBC, GTF2E1, SMARCC1, POLR2E, CTDSP1, CSNK2A1, CTDP1, POLR2C, PHB1, POLR2A, GTF2A1, FEZ1, JMY, GTF2H1, SMARCC2, POLR2J, MED21, CDK9, GTF2H4, SRRM1, GTF2H2, TCEA1, TBP, MSX2,
MED1, CDK8, PSAP, PRMT5, KLF5, MAGEC1, SMARCD1, NELFE, MYC, CDC73, METTL3, PARP1, TUBB, AR, GTF2H3, GTF2E2, CCNC, PTN, SMARCB1, ATF7IP, CDK7, SNRPA, FOS, BRCA1, ERCC2,
POLR2H, MEPCE, PSMC2, TRIM27, SMARCE1, KPNA2, SF3A3, ACTA1, HNRNPU, MMS19, CCNT1, ARNT, WDR77, RFC2, SMARCA4, GTF2B, CIRBP

Link: http://www.ncbi.nlm.nih.gov/gene/2962
